# ZBTB39 (zinc finger and BTB domain containing 39)

Organism: Homo sapiens
Source: ChEA3, GTEx co-expression library
Content: the 300 genes whose expression follows the factor's most closely across GTEx samples

Co-expressed genes (300):
TBP, MIEF1, ZSCAN29, TPR, TRIP12, MOCS3, CNOT1, RNF139, DNAJC14, ZNF574, TFAM, USP42, MSL3B, HOMEZ, RAD17, BRPF1, NUP214, USP7, TRIM28, IPO4, SENP1, SBNO1, POLR2D, SMC3, POLR1B,
TBCCD1, GIGYF2, ZNF829, CPSF3, PLAGL2, SUV39H2, GCC1, SNIP1, SETX, GEMIN4, TRAPPC8, EDRF1, LRR1, TRIM13, XRCC6, NUP188, NUP98, RNFT1, WDR53, ZNF473, RRP1B, TAF5, CEP76, RPP38, ZKSCAN4,
KDM1A, IPO5, SETD1A, MEX3C, UBN1, ZC3H14, DCAF1, WDR5, ZFP91, DBF4, TOE1, CCT2, ANKLE2, TRMT5, EP300, HYLS1, ACTL6A, DOT1L, RALGPS2, ISG20L2, DDX20, USP1, NUP155, COIL, UBE2J2,
RBBP6, TSSK4, PPM1G, ZNF646, NUP62, CCDC150, THUMPD3, RFWD3, EHMT1, TUBG1, MEPCE, CSTF1, TEX14, TEX30, MRGBP, EID3, ANKEF1, PRR22, CUL1, CBX2, KIF2C, TUBB4B, MED26, SLC38A9, MTPAP,
KNL1, ZNHIT2, RNF138, VARS1, AUNIP, DNAH8, IFT70B, KHSRP, C22orf23, METTL14, CSNK1G1, BAG5, KIF24, PDCD11, KLHL11, CNTD1, KDM5B, MEIOC, SFMBT1, XPO5, CTR9, SYCE2, ATRIP, STAG3, INCA1,
FBRS, S1PR2, DSN1, WAPL, RBM44, YBX1, MAP3K14-AS1, HSF2BP, HARBI1, DDX43, CNTRL, TBL2, PSMG1, ASXL2, KIAA0586, SNRNP200, PAOX, SMC6, TDRD1, RNF17, GMPS, SMC1B, DCAF10, DDX39A, RAE1,
CENPU, SUZ12, ASB9, PIGV, TPP2, IHO1, RBBP4, ZNF677, KPNB1, DDX4, TERB1, MAJIN, RBM46, SYCP3, PSMA8, SAYSD1, KPNA2, PMFBP1, PKMYT1, DCAF4L2, EDRF1-AS1, PKDREJ, C3orf38, PABPC1, BRAP,
CUL3, FBXO43, KDM2A, RNF32, TSPYL6, FANCD2, KDM4D, NUP88, ZNF689, NEK2, DMRTC2, ASZ1, CMTR1, STK31, DMRTB1, HORMAD2, ERCC4, ZFAND4, HORMAD1, SRRT, EDC3, NSUN4, ZWILCH, PLEKHG4, BAG6,
CCDC87, REEP6, MEIOB, TMPO-AS1, TDRD12, ENTR1, RBMXL2, DAZL, FKBP6, ZNF541, SRRM2-AS1, DNHD1, PMS1, SETDB1, FAM53A, CCDC172, LINC01206, PHF8, ZNF707, CDC25A, C5orf47, ZSCAN5A, MDC1, ACTL10, SPATA3-AS1,
TIMD4, TOPORS, VCF1, KRABD1, LRRIQ3, SYCP1, MEX3B, SWT1, RGPD3, KATNA1, TEX56P, SGO2, STPG3, WDR62, ODF2, ZNF560, FAM186B, GDPD4, MTOR, TULP2, CCDC117, ADCY10, ARID2, SLC25A31, PHF7,
C18orf63, FBXO25, LYAR, ACTRT3, CNOT10, ZNF85, DCAF4L1, GLB1L, C9orf43, SUPT16H, AMMECR1L, FBXO24, SPESP1, ADAD2, KLHL10, TOPAZ1, DHX57, AKR1E2, ACR, MOV10L1, EXD1, HSF5, CCNT1, ZPBP2, AGBL5,
MORC2, NKAPL, SPMIP4, ACTL8, LINC00837, ANKRD61, SCAND3, GAPDHS, NSD1, QRICH1, RAB11FIP5, MORC1, SPATA31D1, ETV2, CTCFL, TCAM1P, SHCBP1L, AURKC, ARFGEF1, YBX2, C2orf42, CCDC158, MAEL, NUTM1, DUS3L
